Therapeutic Target Database, clinical trial target

Drugs by highest clinical status
Phase 2: AZD-4877 (inhibitor); ARRY-520 (inhibitor); Ispinesib (inhibitor); SB-743921 (inhibitor); LY2523355 (modulator)
Phase 1: ARQ 621 (modulator); 4SC-205 (inhibitor); MK-0731 (inhibitor)
Investigative: Monastrol (inhibitor)

Function: Motor protein required for establishing a bipolar spindle. Blocking of KIF11 prevents centrosome migration and arrest cells in mitosis with monoastral microtubule arrays.
Class: Kinesin-like protein family
Synonyms: Thyroid receptor interacting protein 5; TRIP5; Kinesin-related motor protein Eg5; Kinesin-like spindle protein HKSP; Kinesin-like protein 1; KIF11; Eg5
Gene: KIF11
Target: Kinesin-like protein KIF11 (KIF11)
